hsa-miR-4513
Homo sapiens, Harmonizome dataset TargetScan Predicted Nonconserved microRNA Targets

Link: http://www.targetscan.org/cgi-bin/targetscan/vert_70/targetscan.cgi?mirg=hsa-miR-4513
Set type: microRNA
Association: target gene-microRNA associations predicted using nonconserved miRNA seed sequences
Measurement: association by computational motif search

Genes (339):
SLC4A5, CA3, SPATA31C1, OSGEPL1, PM20D2, SPZ1, TNFAIP3, PROZ, HECTD2, RYR3, KIR2DL5A, GCSAM, OCLN, LGSN, P3H2, KIR2DL5B, TOMM5, MMP24, PNPLA1, CYSLTR2, GLRA2, GSAP, DENND3, HPS3, HYOU1,
MS4A6A, ZNF667, NUAK1, ESYT3, C1orf50, WDR20, KIAA0825, TOPBP1, ABCD2, CLEC4D, IL1RAP, RGS7, PHYKPL, TAB1, UBXN2B, CMTM6, POLR2J, FBXO17, GCNT4, SPATA31C2, TSPAN8, FMO2, GABRB2, TEAD3, L3MBTL1,
CCDC88A, TK2, LARP1B, WDFY2, SMARCE1, LCP2, CEACAM5, SRSF8, TSPAN31, FNIP1, ZNF74, RBM7, SCN5A, TOR1AIP1, MRGPRX4, ASB7, COPS6, RAVER2, DLD, SMIM8, NUDT21, ZNF649, SARS2, RIMS1, GBGT1,
SLC67A2, ZFAND5, TCEANC2, GNAT1, DZIP1L, ELAC1, MEAK7, KANK3, RCCD1, NCAPG, SNX11, ZDHHC9, RTN4, STX11, FNDC9, CYP24A1, MTMR10, SGK1, NEDD9, IGSF3, SLC25A15, DUOX1, MRPL10, FAM13A, AP3M2,
CRLS1, PLAGL1, GAN, PABIR1, CEP128, TCF12, ANKH, TEP1, B3GNT9, RNF215, CLDN16, AMZ1, PAQR3, COL18A1, PHLPP2, ZNF701, PAPLN, ZNF345, GAL3ST3, IFT57, ARHGAP20, LEPROTL1, TMEM123, COPA, NUMB,
CMTM4, TSPAN6, EXOC8, DTHD1, GRM8, BHMT, NSRP1, ZNF697, PRDM2, WDR41, SYN2, ZNF28, MDH1B, TOR4A, KRT77, CTPS2, PPP1R3F, INPP5F, GPR45, IER3IP1, GOLGA6L10, SFXN1, CD2AP, SUDS3, SGO1,
UNC5B, SHPK, UTP11, NAA16, SLC35B4, VMA21, AK9, SIK2, ZMAT1, VPS52, GNB1, AMOTL2, ZNF573, VTI1A, ARHGAP32, SGCD, TRPC4AP, ZNF594, HDLBP, FAM217B, AAR2, RANBP6, ZNF630, GNAI3, SPATA31D4,
SPATA31D3, TLCD3A, RNMT, PARP14, TGIF2LX, TRIM39, SPDYA, KRTAP7-1, ANKRD34C, SLC25A17, DMD, FTSJ3, HLA-DOA, PRDM4, DDAH1, PHKB, RHOV, VKORC1L1, SLC12A4, DCAF16, LUZP1, TYMS, UPF3A, PITPNB, ZPLD1,
MTMR6, LTO1, RCOR3, ZKSCAN1, RSPO4, DYNC2H1, NHLRC3, EIF5A2, ZNF25, TMEM139, MMP14, FKBP10, PHF20L1, PDE7A, TCAIM, TMEM231, S1PR3, KCTD14, KRT33B, B4GALT5, PRRC1, MAP1B, TXNDC17, SLC4A1, GARIN5A,
THSD7A, ENTPD7, SNED1, MSR1, MAP2, CLIC5, HERC6, GPCPD1, PAQR5, TIMELESS, SNPH, TGIF2LY, NDUFC2-KCTD14, BTLA, GABARAP, MAP4, ARHGEF28, MSL2, FBXO48, TLCD5, MAP3K1, SNX33, NEMP2, ERN1, AQP2,
HSPBAP1, CAPN15, TCEAL3, PIN4, GASK1B, GPX8, TWF2, WSB2, SMC2, TMCO1, GLP1R, TMEM87A, TMEM200B, CNOT1, GGA2, FYTTD1, C1D, PPP2CB, PRKAA1, THSD4, C9orf72, GPR35, USP24, HPS5, IL17RA,
SMIM43, DEPP1, IL17REL, ARL11, AK1, PMPCB, RPL15, DNAJB12, GNG5, APOL6, CASR, TSR1, VSIG4, EBF1, SLC39A8, KCNC1, PDZD2, GREM1, PRKG1, RHOBTB1, AP3B2, UBLCP1, ZNF546, GLRX5, SERP1,
SYCE1, AHCY, CENPA, GOLPH3, GRM3, NTRK2, ZNF655, TTC3, KCNQ3, RRM2, UFD1, PLAC8, BTAF1, HMGN1, TSTD1, LSM14B, MKI67, CTTNBP2NL, NPTX2, C1orf162, FAM20B, ITM2C, STK38L, SETDB2, ARHGEF39,
ULK2, ST8SIA1, RNASEL, LANCL1, CD40LG, FOXC1, UBE2D1, TMEM215, TRAPPC8, PCDH10, CLOCK, ALKBH1, CAB39L, TAF5L
